amiloride pharmacodynamics pathway
Homo sapiens, Rat Genome Database Pathway Ontology annotations

The pathway of amiloride-target interaction and of the biochemical or physiological responses to drug. The drug blocks the epithelial sodium channels and is used in the treatment of hypertension and congestive heart failure. Genetic variations can cause differences in the response of the organism to the drug.

Identifier: PW:0001640
Parent terms: is a amiloride drug pathway
Evidence codes: EXP inferred from experiment

Genes annotated directly: EXP from SMPDB (34):
ATP1B2, SLC3A1, SLC6A20, SLC7A6, SLC7A7, FXYD2, SLC12A6, SLC1A1, SLC14A2, SLC3A2, ATP1A3, ATP1A4, SLC38A4, SLC7A5, SLC22A6, SLC7A9, SLC22A2, SLC7A8, ATP1B3, SLC12A3, ATP1B4, NR3C2, AQP3, SLC12A1, AQP2,
SCNN1G, ATP1A2, ATP1B1, SCNN1A, ATP1A1, AQP1, SCNN1D, CLCNKA, SCNN1B
